# oxidoreductase activity, acting on metal ions, NAD or NADP as acceptor

Organism: Canis lupus familiaris
Source: Gene Ontology annotations
Aspect: molecular function
Evidence codes: IEA electronic annotation

Catalysis of an oxidation-reduction in which the metal ion is reduced and NAD+ or NADP+ acts as an electron acceptor.

Genes annotated directly (1):
- MTRR (5-methyltetrahydrofolate-homocysteine methyltransferase reductase): enables, IEA

Further genes annotated to more specific terms (4):
STEAP2, LOC119876970, STEAP3, MMACHC

Identifier: GO:0016723
Parent terms: is a oxidoreductase activity, acting on metal ions
Child terms with annotated genes: cupric reductase (NADH) activity (3); [methionine synthase] reductase (NADPH) activity (1); cyanocobalamin reductase (cyanide-eliminating) (NADP+) activity (1); ferric iron reductase activity (3)
